DGIdb Drug Targets 2026
Organism: Homo sapiens
Source: Harmonizome
Sets of proteins targeted by drugs by data aggregation

## SNAP-7941
Genes: MCHR1

## CIPRALISANT
Genes: HRH3

## HEME
A heme is any tetrapyrrolic chelate of iron. (Chemical Entities of Biological Interest Ontology, CHEBI_30413)
Genes: NR1D1, NR1D2

## COMPOUND 19A [PMID: 26506089]
Genes: STAT6

## TETANUS ANTITOXIN
Genes: HLA-A

## COMPOUND 32 [PMID: 31638797]
Genes: RORC

## A13:B7-24-GG
Genes: RXFP4

## METHYL DEOXYCHOLATE
Genes: GMNN

## MITEMCINAL FUMARATE
Genes: MLNR

## FLUORESCEIN SODIUM
Genes: CTNNB1

## FOLLITROPIN ALFA
Genes: FSHR

## PARGYLINE
Genes: MAOB

## DYNORPHIN A-(1-13)
Genes: OPRD1, OPRK1, OPRM1

## HOMO-AMPA
Genes: GRM6

## CANGRELOR TETRASODIUM
Genes: P2RY12

## RUXOLITINIB PHOSPHATE
Genes: JAK1, JAK2

## IGN-101
Genes: EPCAM

## [125I]GLP-1-(7-37) (HUMAN)
Genes: GLP1R

## RIBOCICLIB SUCCINATE
Genes: CDK6, CDK4

## TOLCAPONE
Genes: COMT, GPR35

## GRAMINE
Genes: TSHR, HSD17B10, CYP2D6, CYP3A4

## GSK-1521498
Genes: OPRM1

## LGD-1550
Genes: RARB, RARG, RARA

## BECAPLERMIN
Genes: PDGFB, PDGFRA, PDGFRB

## AESCULIOSIDE IVA
Genes: TOP1

## 4-DAMP
Genes: CHRM5, CHRM4, CHRM2, CHRM3, EHMT2, CHRM1

## COMPOUND 2 [PMID: 11375253]
Genes: MCHR1

## NANOPARTICLE SN-38-ENCAPSULATED MICELLE FORMULATION IT-141
Genes: TOP1

## COMPOUND 2 [PMID: 21627121]
Genes: NEK2

## YL-365
Genes: GPR34

